Organism: Homo sapiens
Source: Enrichr library ARCHS4 TFs Coexp
Set type: genes whose expression correlates most with the named gene across public RNA-seq samples
Resource: http://amp.pharm.mssm.edu/archs4

Genes (299):
ABHD12B, AC006033.22, AC009245.3, AC012066.1, AC012512.1, AC016700.4, AC016708.2, AC083899.3, AC092066.6, AC109631.1, AC136352.2, AC139143.2, AC243756.1, ADAMTS19, ADGRD1, ADRA2C, AGPAT5, AHSA2P, AKR7A2P1, AL590762.7, AP000361.2, ARMCX2, ASNS, ASNSP1, AVPI1,
B3GNT7, BDNF, BMS1P3, BRIX1, BZW1, C13orf42, C19orf48P, CACNA2D2, CCAR1, CCNL1, CCT2, CCT5, CCT8, CD320, CD70, CDC14B, CDC20P1, CDX4, CENPE, CEP72, CH17-12M21.1, CH507-42P11.8, CHCHD3P3, CIBAR1P1, CKS1BP6,
CLIC4P1, CNN2P9, COCH, COL4A6, CSE1L, CSKMT, CTB-147C22.3, CTC-281F24.5, CTD-2311M21.2, CTD-2410N18.5, CTD-2576F9.1, DCAF13, DCUN1D5, DDX21, DDX41, DESI2, DISP1, DUSP4, EEF1A1P5, EIF1AX, EIF2S2P4, EIF3CL, EIF3M, EIF4BP3, EIF4BP7,
EIF4BP8, ETV4, EVX1, FABP5, FABP5P11, FCER2, FCGR2A, FEZF2, FGF13, FGF4, FKBP4P1, FOXD1, FSTL4, G3BP1, GAL, GAPDHP68, GAPDHP72, GDF3, GEMIN4, GJA1, GLIPR1L1, GMNN, GNL3, GPD2, GPR151,
GSG1L, GTF2E1, GTF2H2B, H2AZ1, H2BC27P, H2BP2, HAS2, HINT3, HMGB1, HMGB3, HMGN1P36, HMX3, HNRNPA3P12, HR, HSF4, HSPA8, HSPA8P16, HSPA8P8, HSPD1, HSPE1, HTR7, HUS1, IGBP1P1, IL6STP1, INTS1,
IRS2, ITPRIP, KCNE4, KIF26A, KRT16P1, KRT16P3, KRT18P7, KRT8P11, KRT8P24, KRT8P45, L1TD1, LAMA1, LAMA5, LDHAP1, LDHB, LL0XNC01-131B10.2, LYSET, MAD2L1, MAFK, MAGOH2P, MIXL1, MMP17, MRPS2, MRS2, MSX2,
MTCO1P12, MTND4LP30, MTRNR2L3, MYL12BP2, NAE1, NANOG, NANOGP8, NANOS3, NAP1L1P1, NKX1-2, NODAL, NOL3, NOP56, NPM1, NPM1P34, NTS, NUDT10, NUDT15, NXPH4, OAZ3, OIP5, OLFML2A, OSTC, P3H2, PAICS,
PAICSP4, PAK1IP1, PCDHB12, PDE4D, PDHB, PFAS, PKD1P5, POMK, PPATP1, PPIAP3, PPP1R26, PRDX4, PRELID1P4, PRMT7, PRPF38AP2, PSMA2, PSMA3, PTGES3, PYGL, RABGGTB, RAN, RASSF8, RBBP7, RBPMS2, RCHY1,
RGPD6, RHOQP1, RP1-179P9.3, RP1-199J3.5, RP11-1012A1.7, RP11-101E3.5, RP11-119F19.4, RP11-173E2.1, RP11-193E15.4, RP11-206F17.2, RP11-209A2.1, RP11-240B13.2, RP11-302B13.5, RP11-342F17.2, RP11-371A22.1, RP11-37J13.1, RP11-424C20.2, RP11-428P16.2, RP11-436H11.1, RP11-449H3.2, RP11-488L18.1, RP11-494M8.1, RP11-536C10.1, RP11-540D14.8, RP11-564A8.4,
RP11-587D21.1, RP11-603J24.7, RP11-64D22.5, RP11-701H24.9, RP11-748H22.1, RP11-771F20.1, RP11-84O12.2, RP3-423B22.5, RP3-437C15.1, RP3-522J7.5, RP5-1041C10.3, RP5-837I24.1, RPL14P1, RPL6P12, RPL7P59, RPL9P28, RPS7P11, RPS7P14, RPSA, RRAS2, SACK1D, SCARA5, SEMA6A, SET, SETP5,
SGO1, SHMT2, SIAE, SINHCAFP1, SKA3, SLC15A5, SLC16A4, SLC2A3P2, SLF1, SMOX, SNHG32, SNRPE, SP5, SP8, SPCS2P1, SRSF1, SSB, STK26, SUCLG2P2, SUDS3P1, SUGT1P1, TAF1D, TCEAL8, TCP1, TEX22,
TFAM, TGFBR3L, TIPIN, TMEM102, TMEM107, TMPO, TNFRSF8, TOMM20P1, TOMM5, TTK, ULK1, UNC93B6, URB2, USP36, VANGL1, VRTN, WBP1, WNT3, WNT8A, WTAPP1, ZMYM2, ZNF324B, ZNF787, ZXDA

Set: T human tf ARCHS4 coexpression
